Organism: Homo sapiens
Source: Rat Genome Database disease ontology annotations
Evidence codes: IAGP association of genotype and phenotype

Genes annotated directly (1):
- KCND3 (potassium voltage-gated channel subfamily D member 3): IAGP from ClinVar; IAGP from OMIM; IAGP from ClinVar PMID:15563876; 5 more

Disease: Brugada syndrome 9
A Brugada syndrome that has material basis in heterozygous mutation in the KCND3 gene on chromosome 1p13.
Identifier: DOID:0110226
Synonyms: BRGDA9
Parent terms: is a Brugada syndrome; is a autosomal dominant disease
